Organism: Homo sapiens
Source: Enrichr library DisGeNET
Set type: genes associated with a disease
Resource: https://www.disgenet.org

Genes (9):
BDNF DEL11P13 HRAS HTC2 LGR4 MPPED2 PAX6 PRRG4 WT1

Gene set: WAGR Syndrome
